Mannosidases endo-alpha (MANEA)
Homo sapiens, HGNC gene groups

References: PMID:15760709.

Identifier: HGNC group 1195
Parent terms: subgroup of Mannosidases type alpha

Members (2):
- MANEA (mannosidase endo-alpha)
- MANEAL (mannosidase endo-alpha like)
